Organism: Homo sapiens
Source: Orphanet rare diseases and associated genes

Associated genes (1):
- TBCE (tubulin folding cofactor E): disease-causing germline mutation(s), PMID:12389028

Disease: Sanjad-Sakati syndrome
Sanjad-Sakati syndrome (SSS), also known as hypoparathyroidism - intellectual disability-dysmorphism, is a rare multiple congenital anomaly syndrome, mainly occurring in the Middle East and the Arabian Gulf countries, characterized by intrauterine growth restriction at birth, microcephaly, congenital hypoparathyroidism (that can cause hypocalcemic tetany or seizures in infancy), severe growth retardation, typical facial features (long narrow face, deep-set eyes, beaked nose, floppy and large ears, long philtrum, thin lips and micrognathia), and mild to moderate intellectual deficiency. Ocular findings (i.e. nanophthalmos, retinal vascular tortuosity and corneal opacification/clouding) and superior mesenteric artery syndrome have also been reported. Although SSS shares the same locus with the autosomal recessive form of Kenny-Caffey syndrome, the latter differs from SSS by its normal intelligence and skeletal features.
Identifier: ORPHA:2323
Parent terms: is a Multiple congenital anomalies/dysmorphic syndrome-intellectual disability; is a Genetic multiple congenital anomalies/dysmorphic syndrome-intellectual disability; is a Syndrome with hypoparathyroidism
